WAY-320058
Homo sapiens, Probes & Drugs

Targets (7):
- KDM4E (lysine demethylase 4E): biochemical pActivity 4.5
- FBXO3 (F-box protein 3): biochemical pActivity 5.53
- ALDH1A1 (aldehyde dehydrogenase 1 family member A1): biochemical pActivity 4.5
- HPGD (15-hydroxyprostaglandin dehydrogenase): biochemical pActivity 4.55
- MAPT (microtubule associated protein tau): biochemical pActivity 4.4
- TDP1 (tyrosyl-DNA phosphodiesterase 1): biochemical pActivity 4.05
- RORC (RAR related orphan receptor C): biochemical pActivity 4.95
